Gene set: SMYD3
Species: Homo sapiens
Database: Harmonizome dataset Pathway Commons Protein-Protein Interactions
Description: SET and MYND domain containing 3. This gene encodes a histone methyltransferase which functions in RNA polymerase II complexes by an interaction with a specific RNA helicase. Multiple transcript variants encoding different isoforms have been found for this gene. [provided by RefSeq, Dec 2011] (NCBI Entrez Gene Database, 64754)
Link: http://www.ncbi.nlm.nih.gov/gene/64754
Set type: interacting protein
Association: protein-protein associations from low-throughput or high-throughput protein-protein interaction data
Measurement: association by data aggregation

Genes (94):
- ABL2 (ABL proto-oncogene 2, non-receptor tyrosine kinase)
- ACTBL2 (actin beta like 2)
- AHSA1 (activator of HSP90 ATPase activity 1)
- AIP (AHR interacting HSP90 co-chaperone)
- APP (amyloid beta precursor protein)
- ARAF (A-Raf proto-oncogene, serine/threonine kinase)
- AURKB (aurora kinase B)
- BASP1 (brain abundant membrane attached signal protein 1)
- BIN1 (bridging integrator 1)
- CAMK2B (calcium/calmodulin dependent protein kinase II beta)
- CDC37 (cell division cycle 37, HSP90 cochaperone)
- CDK1 (cyclin dependent kinase 1)
- CDK11A (cyclin dependent kinase 11A)
- CDK4 (cyclin dependent kinase 4)
- CHORDC1 (cysteine and histidine rich domain containing 1)
- CHUK (component of inhibitor of nuclear factor kappa B kinase complex)
- CTTN (cortactin)
- CYP39A1 (cytochrome P450 family 39 subfamily A member 1)
- DDOST (dolichyl-diphosphooligosaccharide--protein glycosyltransferase non-catalytic subunit)
- DNAJB1 (DnaJ heat shock protein family (Hsp40) member B1)
- DNAJC7 (DnaJ heat shock protein family (Hsp40) member C7)
- EED (embryonic ectoderm development)
- ELAVL1 (ELAV like RNA binding protein 1)
- ENO1 (enolase 1)
- ESR1 (estrogen receptor 1)
- EZH2 (enhancer of zeste 2 polycomb repressive complex 2 subunit)
- FAR1 (fatty acyl-CoA reductase 1)
- FER (FER tyrosine kinase)
- FKBP4 (FKBP prolyl isomerase 4)
- FKBP5 (FKBP prolyl isomerase 5)
- FKBP8 (FKBP prolyl isomerase 8)
- FKBPL (FKBP prolyl isomerase like)
- GLMN (glomulin)
- H3-4 (H3.4 histone, cluster member)
- H3-5 (H3.5 histone)
- HELZ (helicase with zinc finger)
- HNRNPM (heterogeneous nuclear ribonucleoprotein M)
- HSP90AA1 (heat shock protein 90 alpha family class A member 1)
- HSP90AB1 (heat shock protein 90 alpha family class B member 1)
- HSPA5 (heat shock protein family A (Hsp70) member 5)
- HSPD1 (heat shock protein family D (Hsp60) member 1)
- HSPE1 (heat shock protein family E (Hsp10) member 1)
- IKBKB (inhibitor of nuclear factor kappa B kinase subunit beta)
- IKBKG (inhibitor of nuclear factor kappa B kinase regulatory subunit gamma)
- IRS4 (insulin receptor substrate 4)
- MARCKS (myristoylated alanine rich protein kinase C substrate)
- MEST (mesoderm specific transcript)
- MIF (macrophage migration inhibitory factor)
- MOB1A (MOB kinase activator 1A)
- MOB1B (MOB kinase activator 1B)
- NAP1L1 (nucleosome assembly protein 1 like 1)
- NDUFAB1 (NADH:ubiquinone oxidoreductase subunit AB1)
- NFYB (nuclear transcription factor Y subunit beta)
- NPM1 (nucleophosmin 1)
- NRF1 (nuclear respiratory factor 1)
- NUP98 (nucleoporin 98 and 96 precursor)
- PBX2 (PBX homeobox 2)
- PLP2 (proteolipid protein 2)
- POLR2A (RNA polymerase II subunit A)
- POLR2K (RNA polymerase II, I and III subunit K)
- PPIA (peptidylprolyl isomerase A)
- PPID (peptidylprolyl isomerase D)
- PPP5C (protein phosphatase 5 catalytic subunit)
- PRDX1 (peroxiredoxin 1)
- RAE1 (ribonucleic acid export 1)
- RAF1 (Raf-1 proto-oncogene, serine/threonine kinase)
- RPAP3 (RNA polymerase II associated protein 3)
- SKP1 (S-phase kinase associated protein 1)
- SLC25A3 (solute carrier family 25 member 3)
- SLC25A5 (solute carrier family 25 member 5)
- SLC25A6 (solute carrier family 25 member 6)
- SSB (small RNA binding exonuclease protection factor La)
- STMN1 (stathmin 1)
- STUB1 (STIP1 homology and U-box containing protein 1)
- SUMO2 (small ubiquitin like modifier 2)
- SYNE2 (spectrin repeat containing nuclear envelope protein 2)
- TARS2 (threonyl-tRNA synthetase 2, mitochondrial)
- TOMM34 (translocase of outer mitochondrial membrane 34)
- TPI1 (triosephosphate isomerase 1)
- TRIT1 (tRNA isopentenyltransferase 1)
- TTC4 (tetratricopeptide repeat domain 4)
- TTC9C (tetratricopeptide repeat domain 9C)
- TUBB (tubulin beta class I)
- TUBB4B (tubulin beta 4B class IVb)
- TXN (thioredoxin)
- UBC (ubiquitin C)
- UNC45A (unc-45 myosin chaperone A)
- UPF1 (UPF1 RNA helicase and ATPase)
- USP19 (ubiquitin specific peptidase 19)
- VANGL1 (VANGL planar cell polarity protein 1)
- VAPA (VAMP associated protein A)
- VAPB (VAMP associated protein B and C)
- ZNF557 (zinc finger protein 557)
- ZNF57 (zinc finger protein 57)
